Structure: hyp7
Species: Caenorhabditis elegans
Database: WormBase anatomy annotations
Description: Postembryonic large hypodermal syncytium, hermaphrodite
Identifier: WBbt:0004149
Parent terms: is a hyp7 precursor cell

Genes expressed here (25):
- alx-1 (Apoptosis-linked gene 2-interacting protein X 1): WBPaper00026869
- eor-1 (C2H2-type domain-containing protein;Zinc finger protein): WBPaper00005344
- ect-2 (Protein ECT2): WBPaper00026774
- dab-1 (PID domain-containing protein): uncertain, WBPaper00006219
- egl-18 (Putative transcription factor egl-18): WBPaper00005609; WBPaper00006429
- vav-1 (Protein vav;Protein vav-1): WBPaper00026909
- nlp-26 (Neuropeptide-Like Protein): WBPaper00059670
- vang-1 (Vang-like protein): WBPaper00032129
- let-765 (Protein strawberry notch homolog): WBPaper00036029
- sel-8 (Protein lag-3): uncertain, WBPaper00004207
- daf-12 (Nuclear hormone receptor HR3;Nuclear hormone receptor family member daf-12): WBPaper00004181
- eff-1 (Protein kinase domain-containing protein): WBPaper00005611
- sur-2 (Mediator of RNA polymerase II transcription subunit 23): WBPaper00002286
- nhr-57 (Nuclear hormone receptor family member nhr-57): WBPaper00056812
- lin-36 (Protein lin-36): WBPaper00003632
- ddb-1 (DNA damage-binding protein 1): WBPaper00028868
- sel-2 (Putative neurobeachin homolog): WBPaper00028987 | uncertain, WBPaper00005281
- smp-1 (Sema domain-containing protein;Semaphorin-1A): WBPaper00025240
- chw-1 (CHp/Wrch Rho-like protein homolog): WBPaper00047137
- cki-2 (Cyclin-dependent kinase inhibitor domain-containing protein): WBPaper00034720
- plx-1 (Sema domain-containing protein): WBPaper00005257; WBPaper00025240
- lin-12 (lin-12/Notch intracellular domain): WBPaper00003203; WBPaper00002277
- pry-1 (Axin-like protein pry-1): uncertain, WBPaper00005278
- eps-8 (SAM domain-containing protein;SH3 domain-containing protein): WBPaper00027626
- eor-2 (EOR-2): WBPaper00005344
